Organism: Homo sapiens
Source: LncTarD

Positively regulated targets (1):
- EIF5AL1 (eukaryotic translation initiation factor 5A like 1): Non-small cell lung cancer, ceRNA(miR-3184-5p), cell proliferation(+);apoptosis process(-);; PMID 34921595

Regulator (lncRNA or gene): FOXP4-AS
